Organism: Homo sapiens
Source: Harmonizome dataset GeneRIF Biological Term Annotations
Set type: biological term
Association: gene-biological term associations from literature-supported statements describing functions of genes
Measurement: association by literature curation

Genes (7):
- MYC (MYC proto-oncogene, bHLH transcription factor)
- IGF2 (insulin like growth factor 2)
- CIP2A (cellular inhibitor of PP2A)
- HIF1A (hypoxia inducible factor 1 subunit alpha)
- PTGS2 (prostaglandin-endoperoxide synthase 2)
- MIR218-1 (microRNA 218-1)
- BMI1 (BMI1 proto-oncogene, polycomb ring finger)

Gene list: skmel2
